Organism: Homo sapiens
Source: Harmonizome dataset Allen Brain Atlas Adult Human Brain Tissue Gene Expression Profiles
Set type: tissue
Association: gene-tissue associations by differential expression of gene across tissues
Measurement: gene expression by microarray

High expression (41):
- KRT5 (keratin 5)
- GPR20 (G protein-coupled receptor 20)
- LAMA2 (laminin subunit alpha 2)
- PEX14 (peroxisomal biogenesis factor 14)
- PIK3CG (phosphatidylinositol-4,5-bisphosphate 3-kinase catalytic subunit gamma)
- TDO2 (tryptophan 2,3-dioxygenase)
- LCP2 (lymphocyte cytosolic protein 2)
- ASGR2 (asialoglycoprotein receptor 2)
- LOC284441
- DMRT3 (doublesex and mab-3 related transcription factor 3)
- STEAP2 (STEAP2 metalloreductase)
- GJD4 (gap junction protein delta 4)
- CSN1S1 (casein alpha s1)
- LINC00545 (long intergenic non-protein coding RNA 545)
- TMT1B (thiol methyltransferase 1B)
- CCM2 (CCM2 scaffold protein)
- CTSA (cathepsin A)
- DPY19L1 (dpy-19 like C-mannosyltransferase 1)
- VPS13D (vacuolar protein sorting 13 homolog D)
- GNA14 (G protein subunit alpha 14)
- PMPCA (peptidase, mitochondrial processing subunit alpha)
- MUCL1 (mucin like 1)
- SEC16B (SEC16 homolog B, endoplasmic reticulum export factor)
- SH2D1B (SH2 domain containing 1B)
- CA5BP1 (carbonic anhydrase 5B pseudogene 1)
- RILP (Rab interacting lysosomal protein)
- CCDC25 (coiled-coil domain containing 25)
- DUXAP10 (double homeobox A pseudogene 10)
- ARHGAP25 (Rho GTPase activating protein 25)
- LAIR2 (leukocyte associated immunoglobulin like receptor 2)
- ECHS1 (enoyl-CoA hydratase, short chain 1)
- SLC39A2 (solute carrier family 39 member 2)
- TEX29 (testis expressed 29)
- ZNF517 (zinc finger protein 517)
- CTSD (cathepsin D)
- GLP2R (glucagon like peptide 2 receptor)
- GAS2L3 (growth arrest specific 2 like 3)
- CLPTM1 (CLPTM1 regulator of GABA type A receptor forward trafficking)
- TNFRSF14 (TNF receptor superfamily member 14)
- HAUS7 (HAUS augmin like complex subunit 7)
- ST3GAL1 (ST3 beta-galactoside alpha-2,3-sialyltransferase 1)

Low expression (117):
- C19orf44 (chromosome 19 open reading frame 44)
- PRMT6 (protein arginine methyltransferase 6)
- CDH15 (cadherin 15)
- TEX46 (testis expressed 46)
- ZNF599 (zinc finger protein 599)
- PUS10 (pseudouridine synthase 10)
- IFT52 (intraflagellar transport 52)
- UBD (ubiquitin like modifier D)
- HMGN3 (high mobility group nucleosomal binding domain 3)
- SOX30 (SRY-box transcription factor 30)
- CTAGE15 (CTAGE family member 15)
- H2AB1 (H2A.B variant histone 1)
- SFXN2 (sideroflexin 2)
- SAXO6 (stabilizer of axonemal microtubules 6)
- ELAC1 (elaC ribonuclease Z 1)
- ARB2A (ARB2 cotranscriptional regulator A)
- ZNF677 (zinc finger protein 677)
- SOX15 (SRY-box transcription factor 15)
- PRR5-ARHGAP8 (PRR5-ARHGAP8 readthrough)
- LMNTD2 (lamin tail domain containing 2)
- WNK4 (WNK lysine deficient protein kinase 4)
- SMTNL2 (smoothelin like 2)
- SPDL1 (spindle apparatus coiled-coil protein 1)
- GGT1 (gamma-glutamyltransferase 1)
- METTL18 (methyltransferase 18, RPL3 N3(tau)-histidine)
- ERBB2 (erb-b2 receptor tyrosine kinase 2)
- BATF (basic leucine zipper ATF-like transcription factor)
- RBM6 (RNA binding motif protein 6)
- ITGB1BP2 (integrin subunit beta 1 binding protein 2)
- HID1 (HID1 domain containing)
- TIGD2 (tigger transposable element derived 2)
- ITPRID1 (ITPR interacting domain containing 1)
- HELLS (helicase, lymphoid specific)
- ROPN1B (rhophilin associated tail protein 1B)
- ADAT3 (adenosine deaminase tRNA specific 3)
- N4BP2 (NEDD4 binding protein 2)
- CDHR5 (cadherin related family member 5)
- MTMR8 (myotubularin related protein 8)
- FOXN4 (forkhead box N4)
- NTF3 (neurotrophin 3)
- RTL9 (retrotransposon Gag like 9)
- IFT20 (intraflagellar transport 20)
- CDKN2AIP (CDKN2A interacting protein)
- CASP9 (caspase 9)
- SLC25A21 (solute carrier family 25 member 21)
- SLC50A1 (solute carrier family 50 member 1)
- ZXDA (zinc finger X-linked duplicated A)
- ZNF19 (zinc finger protein 19)
- TRIM61 (tripartite motif containing 61)
- IRX6 (iroquois homeobox 6)
- PFN4 (profilin family member 4)
- AUTS2 (activator of transcription and developmental regulator AUTS2)
- SELE (selectin E)
- FCF1 (FCF1 rRNA-processing protein)
- SPDYC (speedy/RINGO cell cycle regulator family member C)
- ZSCAN30 (zinc finger and SCAN domain containing 30)
- DUS4L (dihydrouridine synthase 4 like)
- NPVF (neuropeptide VF precursor)
- TSGA13 (testis specific 13)
- FBXL22 (F-box and leucine rich repeat protein 22)
- SP3 (Sp3 transcription factor)
- FPGT (fucose-1-phosphate guanylyltransferase)
- RNU12-2P (RNA, U12 small nuclear 2, pseudogene)
- C20orf144 (chromosome 20 open reading frame 144)
- XKR8 (XK related 8)
- TRDN (triadin)
- REV3L (REV3 like, DNA directed polymerase zeta catalytic subunit)
- RFPL4A (ret finger protein like 4A)
- CNKSR1 (connector enhancer of kinase suppressor of Ras 1)
- CLTRN (collectrin, amino acid transport regulator)
- ZNF572 (zinc finger protein 572)
- TPPP2 (tubulin polymerization promoting protein family member 2)
- CELA1 (chymotrypsin like elastase 1)
- CLRN2 (clarin 2)
- CISH (cytokine inducible SH2 containing protein)
- MCM3 (minichromosome maintenance complex component 3)
- TP53AIP1 (tumor protein p53 regulated apoptosis inducing protein 1)
- PRPF39 (pre-mRNA processing factor 39)
- ZCCHC8 (zinc finger CCHC-type containing 8)
- INSYN2A (inhibitory synaptic factor 2A)
- SLC35F5 (solute carrier family 35 member F5)
- RP1L1 (RP1 like 1)
- ENPP3 (ectonucleotide pyrophosphatase/phosphodiesterase 3)
- SPRYD4 (SPRY domain containing 4)
- NUCB2 (nucleobindin 2)
- SPATA6L (spermatogenesis associated 6 like)
- SPANXN5 (SPANX family member N5)
- MUSK (muscle associated receptor tyrosine kinase)
- LONRF3 (LON peptidase N-terminal domain and ring finger 3)
- CT45A6 (cancer/testis antigen family 45 member A6)
- HEXA-AS1 (HEXA antisense RNA 1)
- POFUT2 (protein O-fucosyltransferase 2)
- RUFY1 (RUN and FYVE domain containing 1)
- SPATA31E1 (SPATA31 subfamily E member 1)
- LGALS7 (galectin 7)
- OR6N1 (olfactory receptor family 6 subfamily N member 1)
- ZNF790 (zinc finger protein 790)
- SLC22A6 (solute carrier family 22 member 6)
- COXFA4L3 (cytochrome c oxidase associated subunit FA4L3)
- PTPN7 (protein tyrosine phosphatase non-receptor type 7)
- OOEP (oocyte expressed protein)
- SVIL (supervillin)
- ACACB (acetyl-CoA carboxylase beta)
- EFNA2 (ephrin A2)
- ARVP6125
- TRAPPC14 (trafficking protein particle complex subunit 14)
- SEC61B (SEC61 translocon subunit beta)
- PCDHGB7 (protocadherin gamma subfamily B, 7)
- NXN (nucleoredoxin)
- UGGT1 (UDP-glucose glycoprotein glucosyltransferase 1)
- NOBOX (NOBOX oogenesis homeobox)
- TMA7 (translation machinery associated 7 homolog)
- IGDCC3 (immunoglobulin superfamily DCC subclass member 3)
- XPNPEP2 (X-prolyl aminopeptidase 2)
- MARCHF3 (membrane associated ring-CH-type finger 3)
- SEC61A1 (SEC61 translocon subunit alpha 1)
- TNFRSF19 (TNF receptor superfamily member 19)

Gene list: precentral gyrus, left, bank of the precentral sulcus
